# Hand polydactyly

Organism: Homo sapiens
Source: DisGeNET, all sources
Class: Congenital Abnormality

Score 0.1 to 0.3 (74):
- ACOX1 (acyl-CoA oxidase 1)
- ARL3 (ARF like GTPase 3)
- ARVCF (ARVCF delta catenin family member)
- BLM (BLM RecQ like helicase)
- COMT (catechol-O-methyltransferase)
- EFNB1 (ephrin B1)
- EVC (EvC ciliary complex subunit 1)
- FANCB (FA complementation group B)
- FLI1 (Fli-1 proto-oncogene, ETS transcription factor)
- FLII (FLII actin remodeling protein)
- GLI1 (GLI family zinc finger 1)
- GP1BB (glycoprotein Ib platelet subunit beta)
- NPHP1 (nephrocystin 1)
- PDE6D (phosphodiesterase 6D)
- PIK3CA (phosphatidylinositol-4,5-bisphosphate 3-kinase catalytic subunit alpha)
- PTEN (phosphatase and tensin homolog)
- RREB1 (ras responsive element binding protein 1)
- SHH (sonic hedgehog signaling molecule)
- TBX1 (T-box transcription factor 1)
- HIRA (histone cell cycle regulator)
- UFD1 (ubiquitin recognition factor in ER associated degradation 1)
- ZIC3 (Zic family zinc finger 3)
- RBM10 (RNA binding motif protein 10)
- OFD1 (OFD1 centriole and centriolar satellite protein)
- SEC24C (SEC24 homolog C, COPII component)
- SEMA3E (semaphorin 3E)
- CEP104 (centrosomal protein 104)
- KIAA0586 (KIAA0586)
- KIAA0753 (KIAA0753)
- WASHC5 (WASH complex subunit 5)
- CD96 (CD96 molecule)
- PIBF1 (progesterone immunomodulatory binding factor 1)
- DEAF1 (DEAF1 transcription factor)
- EBP (EBP cholestenol delta-isomerase)
- RAI1 (retinoic acid induced 1)
- GJB6 (gap junction protein beta 6)
- PNPLA6 (patatin like domain 6, lysophospholipase)
- ZNF423 (zinc finger protein 423)
- IQSEC2 (IQ motif and Sec7 domain ArfGEF 2)
- KATNIP (katanin interacting protein)
- RPGRIP1L (RPGRIP1 like)
- SH2B1 (SH2B adaptor protein 1)
- TCTN3 (tectonic family member 3)
- ABCA12 (ATP binding cassette subfamily A member 12)
- B9D1 (B9 domain containing 1)
- CCDC22 (CCC complex scaffolding subunit CCDC22)
- TMEM216 (transmembrane protein 216)
- TMEM138 (transmembrane protein 138)
- DYNC2LI1 (dynein cytoplasmic 2 light intermediate chain 1)
- AHI1 (Abelson helper integration site 1)
- MKS1 (MKS transition zone complex subunit 1)
- CHD7 (chromodomain helicase DNA binding protein 7)
- INPP5E (inositol polyphosphate-5-phosphatase E)
- CC2D2A (coiled-coil and C2 domain containing 2A)
- LMBR1 (limb development membrane protein 1)
- PORCN (porcupine O-acyltransferase)
- TMEM237 (transmembrane protein 237)
- CPLANE1 (ciliogenesis and planar polarity effector complex subunit 1)
- TMEM231 (transmembrane protein 231)
- TCTN1 (tectonic family member 1)
- CSPP1 (centrosome and spindle pole associated protein 1)
- TCTN2 (tectonic family member 2)
- CEP290 (centrosomal protein 290)
- ARMC9 (armadillo repeat containing 9)
- TMEM67 (transmembrane protein 67)
- CEP41 (centrosomal protein 41)
- EVC2 (EvC ciliary complex subunit 2)
- CEP120 (centrosomal protein 120)
- ARL13B (ARF like GTPase 13B)
- HYLS1 (HYLS1 centriolar and ciliogenesis associated)
- JMJD1C (jumonji domain containing 1C)
- FAM149B1 (family with sequence similarity 149 member B1)
- KIF7 (kinesin family member 7)
- BHLHA9 (basic helix-loop-helix family member a9)

Score below 0.1, mostly text-mined (1):
- LMBR1 (limb development membrane protein 1)

UMLS: C0158733
